# cell-cell adhesion

Organism: Bos taurus
Source: Gene Ontology annotations
Aspect: biological process
Evidence codes: IBA biological aspect of ancestor; IEA electronic annotation; ISS sequence or structural similarity

The attachment of one cell to another cell via adhesion molecules.

Genes annotated directly (9):
- ADGRL3 (adhesion G protein-coupled receptor L3): involved in, ISS; IEA
- CDH2 (cadherin 2): involved in, IEA; ISS
- CLDN2 (claudin 2): involved in, ISS
- DSG1 (desmoglein 1): involved in, IBA; ISS
- FBLIM1 (filamin binding LIM protein 1): involved in, IEA; ISS; IBA
- MPZ (myelin protein zero): involved in, ISS; IBA
- SELP (selectin P): involved in, IEA; ISS
- SRPX2 (sushi repeat containing protein X-linked 2): involved in, ISS; IBA
- VMP1 (vacuole membrane protein 1): involved in, ISS; IEA

Genes annotated directly: involved in, IEA (60):
CDH4 CDH17 BMP7 CDH16 CDH3 FLRT3 CDH13 EGFR CSTA A0A3Q1M3R3 CDH11 CYFIP2 ANXA9 CTNND2 FGFRL1 PPP1CA CDH6 CDH18 LOC132342121 EMCN CDH26 CLDN19 TMIGD1 CDHR1 FAT4
F11R PKP2 A0A3Q1MIH3 CDH22 CDH9 CDH12 ICAM3 PLEKHA7 ESAM CDH1 CDH15 MMP24 CDH5 VNN1 CDH8 CDHR4 CDH23 TCAM1 CTNND1 CD47 ICAM1 CDH10 CLDN6 ARVCF CDH24
VCAM1 UNC5D LOC534578 PRICKLE1 A0AAA9SQ86 CDHR2 ICAM5 CDH7 CDH20 CD34

Genes annotated directly: involved in, IBA (54):
- ITGAD (integrin subunit alpha D)
- ITGB6 (integrin subunit beta 6)
- ITGA2 (integrin subunit alpha 2)
- MPZL2 (myelin protein zero like 2)
- ITGA7 (integrin subunit alpha 7)
- ITGA9 (integrin subunit alpha 9)
- ERBIN (erbb2 interacting protein)
- ITGA10 (integrin subunit alpha 10)
- TJP3 (tight junction protein 3)
- ICOS (inducible T cell costimulator)
- ITGB5 (integrin subunit beta 5)
- TJP2 (tight junction protein 2)
- CDON (cell adhesion associated, oncogene regulated)
- TACSTD2 (tumor associated calcium signal transducer 2)
- LPP (LIM domain containing preferred translocation partner in lipoma)
- DCHS1 (dachsous cadherin-related 1)
- NPHS1 (NPHS1 adhesion molecule, nephrin)
- ITGB4 (integrin subunit beta 4)
- ITGA4 (integrin subunit alpha 4)
- IGSF5 (immunoglobulin superfamily member 5)
- DCC (DCC netrin 1 receptor)
- LOC101906045 (p53 apoptosis effector related to PMP-22-like)
- LOC101904063 (integrin alpha-X)
- EPCAM (epithelial cell adhesion molecule)
- CTNNB1 (catenin beta 1)
- ITGB8 (integrin subunit beta 8)
- ITGA1 (integrin subunit alpha 1)
- NEO1 (neogenin 1)
- DSC3 (desmocollin 3)
- IGSF11 (immunoglobulin superfamily member 11)
- DSC2 (desmocollin 2)
- PLPP3 (phospholipid phosphatase 3)
- KIRREL3 (kirre like nephrin family adhesion molecule 3)
- KIRREL2 (kirre like nephrin family adhesion molecule 2)
- ITGA11 (integrin subunit alpha 11)
- ITGA3 (integrin subunit alpha 3)
- CNTN1 (contactin 1)
- ITGBL1 (integrin subunit beta like 1)
- ITGAE (integrin subunit alpha E)
- IGDCC4 (immunoglobulin superfamily DCC subclass member 4)
- ITGAV (integrin subunit alpha V)
- TMEM47 (transmembrane protein 47)
- DSG3 (desmoglein 3)
- PCDH8 (protocadherin 8)
- IGDCC3 (immunoglobulin superfamily DCC subclass member 3)
- DSG4 (desmoglein 4)
- ITGB1 (integrin subunit beta 1)
- PRTG (protogenin)
- LIMS2 (LIM zinc finger domain containing 2)
- LRRC7 (leucine rich repeat containing 7)
- CTNNA1 (catenin alpha 1)
- TLN2 (talin 2)
- CNTN5 (contactin 5)
- FNDC1 (fibronectin type III domain containing 1)

Genes annotated directly: involved in, IBA; IEA (8):
CD93, CTNNA3, DSP, ITGA5, ITGAL, JUP, LOC539323, SCRIB

Genes annotated directly: involved in, IEA; IBA (5):
VEZT, PKP4, PKP3, PECAM1, PKP1

Further genes annotated to more specific terms (165):
PALLD, ALCAM, PCDH17, PCDH18, LOC538674, LRRC4C, DSCAML1, PLXNB2, EFNA5, PCDHB1, PCDHA13, LRRC4B, PTPRS, ADD2, S100A9, SDK1, DSC1, CD44, PTK7, TENM4, TGFBI, CCDC141, SLITRK5, ITGB7, CD6,
SELE, CNTN6, KIT, ITGB3, TENM3, AMIGO2, CLSTN2, CELSR1, JAML, MYOT, LAMB1, PTPRT, SCARF2, SYK, GPC4, E1BDL0, S100A8, NEGR1, LOC100848799, CNTN4, POPDC3, GATA5, CD99, PLEK, LOC518612,
CCL5, PCDH9, CLDN4, CX3CR1, CDK5R1, POPDC1, LOC615130, IGLON5, MSN, CDHR5, SDK2, NTM, IZUMO1, PCDH1, FAT2, TENM1, PCDHB11, CEACAM18, SCARF1, CADM4, OLR1, AMIGO3, APOA4, TUBB1, NEXN,
FGA, PPIA, CRB1, MIP, CLSTN3, STK10, CD200, LRFN4, FER, DSG2, FGB, NLGN3, IGSF23, A0ABI0NSD9, CELSR2, CLSTN1, CLDN1, ENTPD1, FAT3, SELL, PTPRD, ASTN1, PCDH15, ITGAM, TYRO3,
PCDH12, PCDHGC3, CADM2, RET, UMOD, LOC786489, UBASH3B, LOC786553, PCDH19, PCDH20, SLITRK1, NPTN, JAM2, CRB2, LOC787102, SEMA4D, ITGB2, NTNG1, GATA1, CXADR, THY1, FLOT1, FAT1, LOC107131225, GCNT1,
PCDH10, STXBP3, TNIP1, NCAM1, NECTIN4, CLDN3, FGG, LOC100848138, PTPRF, ATP2C1, IL1B, GLDN, FERMT3, LRFN5, PCDH7, PLXNB3, CD177, PODXL2, SLC6A4, NECTIN1, ELFN1, LOC786512, NTNG2, CLDN16, SLITRK3,
NECTIN2, CDHR3, CADM3, MEGF11, CELSR3, CBLN1, ELFN2, PTPRM, GRID2, OPCML, NECTIN3, IGSF9, THBS1, RNASE10, IL1RAP

Identifier: GO:0098609
Parent terms: is a cell adhesion
Child terms with annotated genes: endocardial cushion fusion (1); homophilic cell-cell adhesion (104); heterophilic cell-cell adhesion (29); neuron cell-cell adhesion (5); leukocyte cell-cell adhesion (35); calcium-independent cell-cell adhesion (6); calcium-dependent cell-cell adhesion (20); neuronal-glial interaction involved in cerebral cortex radial glia guided migration (1); cell-cell adhesion mediated by integrin (10); homotypic cell-cell adhesion (22); heterotypic cell-cell adhesion (13); cell-cell adhesion mediated by cadherin (27); chorio-allantoic fusion (1); epithelial cell-cell adhesion (9); synaptic membrane adhesion (24)
